# Ovarian Adenocarcinoma

Organism: Homo sapiens
Source: Enrichr library GeDiPNet 2023
Set type: genes associated with a disease
Resource: http://gedipnet.bicnirrh.res.in/

Genes (41):
MAP3K14, WEE2, TNK2, MELK, RPS6KC1, LMTK1, RPS6KB2, ERBB2, MAST2, SBK1, MATK, NRBP1, HAGLR, TTN, CDKL2, MRPS22, RYK, BARD1, ULK1, SNRK, DAPK3, CDK14, ROR1, NEK10, MYO3A,
EPHB6, LRRK2, TRRAP, HCK, MTOR, WNK4, ALPK1, HOXD3, MYLK, PAX8-AS1, PAX8, SPEG, ERBB3, INHBA, HAGLROS, HNF1B
